Organism: Gallus gallus
Source: Gene Ontology annotations
Aspect: biological process
Evidence codes: IBA biological aspect of ancestor; IEA electronic annotation

Genes annotated directly (2):
- MRS2 (MRS2, magnesium transporter): involved in, IBA; IEA
- SLC41A3 (solute carrier family 41 member 3): involved in, IEA

GO term: mitochondrial magnesium ion transmembrane transport
The process in which a magnesium ion (Mg2+) is transported across a mitochondrial membrane, into or out of the mitochondrion.
Identifier: GO:0045016
Parent terms: is a magnesium ion transmembrane transport
